Organism: Homo sapiens
Source: Enrichr library GeneSigDB
Set type: gene signatures transcribed from tables of published papers
Resource: https://pubmed.ncbi.nlm.nih.gov/22110038/

Genes (15):
SAA3P, SAA2, SERPINA3C, SERPINA1A, SERPINE1, HSPA1L, ORM1, SAA1, ORM2, MT2A, SERPINA3G, HSPA8, SERPINA3M, SERPINB2, SERPINA3N

Gene set: 16585964-SuppTable5
Study: PMID:16585964
